achromatopsia 4
Danio rerio, Alliance of Genome Resources disease annotations

An achromatopsia that has material basis in homozygous or compound heterozygous mutation in the GNAT2 gene on chromosome 1p13.

Identifier: DOID:0110010
Synonyms: ACHM4; GNAT2-RELATED CONDITION; GNAT2-RELATED DISORDERS
Parent terms: is a achromatopsia; is a Hereditary Eye Diseases
Evidence codes: IEA electronic annotation

Associated genes (1):
- gnat2 (G protein subunit alpha transducin 2): implicated via orthology, IEA based on GNAT2 (Hsa), Gnat2 (Mmu)
